BMPR1B (Homo sapiens): relations recorded in MSigDB transcription factor motif sets

BMPR1B has its expression controlled by CBFA2T2; CBFA2T3; ESRRA; HOXA4; LEF1; PBX1; RUNX1; TCF3; VSX1.